GO term: beta-alanine:pyruvate transaminase activity
Species: Homo sapiens
Database: Gene Ontology annotations
Description: Catalysis of the reaction: L-alanine + 3-oxopropanoate = beta-alanine + pyruvate.
Identifier: GO:0016223
Synonyms: beta-alanine-pyruvate aminotransferase activity
Parent terms: is a amino acid transaminase activity
Aspect: molecular function
Evidence codes: IEA electronic annotation; ISS sequence or structural similarity

Genes annotated directly (1):
- AGXT2 (alanine--glyoxylate aminotransferase 2): enables, IEA; ISS
